SYT14
Homo sapiens, miEAA, miRTarBase mature

microRNAs (2):
- hsa-miR-335-5p
- hsa-miR-132-3p
